peptidyl-arginine methylation, to symmetrical-dimethyl arginine
Danio rerio, Gene Ontology annotations

The process of methylation of peptidyl-arginine to form peptidyl-N(omega),N'(omega)-dimethyl-L-arginine.

Identifier: GO:0019918
Parent terms: is a peptidyl-arginine omega-N-methylation
Aspect: biological process
Evidence codes: ISS sequence or structural similarity

Genes annotated directly (1):
- ndufaf7 (NADH:ubiquinone oxidoreductase complex assembly factor 7): involved in, ISS
